Organism: Homo sapiens
Source: Probes & Drugs

Targets (4):
- HTR2A (5-hydroxytryptamine receptor 2A): antagonist; biochemical pActivity 6.3
- HTR2B (5-hydroxytryptamine receptor 2B): antagonist; biochemical pActivity 6.7
- HTR2C (5-hydroxytryptamine receptor 2C): antagonist; biochemical pActivity 8.1
- MAPT (microtubule associated protein tau): biochemical pActivity 5.45

Compound: SDZ-SER-082
